L-phenylalanine:2-oxoglutarate transaminase activity
Arabidopsis thaliana, Gene Ontology annotations

Catalysis of the reaction: L-phenylalanine + 2-oxoglutarate = 3-phenylpyruvate + L-glutamate.

Identifier: GO:0080130
Synonyms: L-phenylalanine-2-oxoglutarate transaminase activity; L-phenylalanine:2-oxoglutarate aminotransferase activity; L-phenylalanine:alpha-ketoglutarate aminotransferase activity
Parent terms: is a aromatic-amino-acid:2-oxoglutarate transaminase activity
Aspect: molecular function
Evidence codes: IDA direct assay

Genes annotated directly (1):
- TAA1 (uncharacterized protein): enables, IDA PMID:18394996
